# increased colon goblet cell number

Organism: Mus musculus
Source: Mouse Genome Informatics, Mammalian Phenotype annotations of single-gene genotypes

increase in the number of goblet cells in the colon

Genes whose perturbation gives this phenotype (4):
- Btbd8 (BTB domain containing 8): Btbd8<em1Lych>/Btbd8<em1Lych> PMID:38558797
- Lpo (lactoperoxidase): Lpo<em1Zlu>/Lpo<em1Zlu> PMID:34127712
- Ndst4 (N-deacetylase/N-sulfotransferase (heparin glucosaminyl) 4): Ndst4<tm1.1Ntuy>/Ndst4<tm1.1Ntuy> PMID:27793051
- Nup35 (nucleoporin 35): Nup35<m1Apb>/Nup35<m1Apb> PMID:27427419

Identifier: MP:0014221
Synonyms: colon goblet cell hyperplasia
Parent terms: is a abnormal colon goblet cell number; is a increased large intestine goblet cell number
